Organism: Homo sapiens
Source: miEAA, NPInter mature

microRNAs (2):
hsa-miR-3064-3p, hsa-miR-6504-3p

microRNA set: RP11-746M1.1
